Organism: Homo sapiens
Source: ChEA3 tissue library, retina
Content: genes co-expressed with the factor in samples of this tissue

Co-expressed genes (300):
PHB1, TLCD1, EXOSC5, RPS2, MYBBP1A, BOP1, EIF3B, CTU2, EFTUD2, TEN1, MRPS24, ATAD3A, NTHL1, TEAD4, SLC25A39, SCO2, BCAT2, TRAP1, RGS19, MRPL12, SLC39A1, MTX1, PPAN, NPM3, MDH2,
MRPL37, DUS1L, FPGS, MRPS27, HAUS7, ADISSP, SNF8, NAA10, SLC25A10, SNRPA, LRRC45, CLPTM1L, PES1, PYCR1, CTDP1, PHLDB3, CLUH, MRM1, PRELID1, TRABD, QPCTL, APRT, AGPAT2, SIGMAR1, TUFM,
SMARCD2, MRPS15, RPUSD1, MRPL36, IPO4, SSBP4, PPP1CA, NTMT1, TWF2, THOC6, RPL18A, PDCD2L, PSMA7, POLD2, APEH, RRP1, EIF3G, TRAF7, POLDIP2, C1QBP, RPL8, DNAAF5, PRPF31, GALK1, SEC13,
ICAM3, NR2C2AP, PTDSS1, RABL6, NOB1, TRMT1, NAGS, ECHS1, RPS2P5, DECR2, RPL35, HMG20B, SEPTIN9, WDR46, STX10, FDX2, BOLA2B, MRM3, SIRT7, BYSL, MAPK12, ITPA, SIPA1, AHCY, MPG,
GPX1, IFRD2, MRPL38, RP11-552F3.12, SND1, LY6E, TXNL4A, MYDGF, ACSF2, PHB2, ABCF2, GRWD1, MVB12A, PLEKHF1, ZNF598, PACSIN3, AXIN1, ZNF668, PFAS, P2RX5, BCL2L12, PIM3, EEF1D, PMPCA, APEX2,
POLD1, SPR, FTSJ1, TTLL12, GFUS, RAB34, GMDS, COA4, NDUFAF8, MTHFD1, CDT1, TKT, TPRA1, SLX9, RITA1, SNRPC, EPHB4, ELAC2, PDF, GEMIN4, CCDC137, PSMB10, FTSJ3, FASTKD4, RFXANK,
ST6GALNAC4, HSD17B10, EIF3I, LRFN4, NMRAL1, RCC1L, NHP2, CENPB, OGFR, SENP3, RPL19, RPL12, RAB5IF, PSMG1, PKN3, WDR4, DDX28, RPLP1, MCAT, DDX54, EEF1B2, DUS2, SLC52A2, PGAM5, RPLP2,
RNPEP, SRM, MAP2K2, RUVBL2, TMEM250, ADRM1, SLC35A2, NOSIP, UTP18, EIF4EBP1, TRIM11, S100A13, PSMD4, CIB1, ZGPAT, NOL6, SLC50A1, NOC2L, MRPS2, ZNF282, EIF6, NADK, MPST, UNC45A, DUS3L,
TBC1D9B, POLR2H, BABAM1, SPATC1L, RPS21, TMUB1, MRPL2, VARS1, MRPS12, COLGALT1, TACO1, SAC3D1, DYNC2I2, EIF5A, RTEL1, TBCD, RPS19, ZNF581, MRPS34, HSF1, UBL4A, FAM174C, COMMD5, ASL, C19orf48P,
KIF1C, TSR1, TMEM102, TMEM161A, COASY, KPTN, ENTR1, SIRT6, DDOST, ARRDC2, S100A6, HAGHL, CARD10, ISG15, TOMM22, NT5C, CBR1, ARPC1A, MCIDAS, CEBPB, ARMC6, GFER, CTB-50L17.10, SNAPC2, TRMT2A,
ELK1, LENG9, ERGIC1, NOP10, CCDC61, AMDHD2, DHX37, EARS2, MRPL4, PLP2, UNC93B1, GNB1L, PSMB4, HGS, SIX5, RPS28, TALDO1, MGAT4B, TSPO, TRADD, CISD3, ARMC7, ADAT3, CTU1, NCLN,
SUMF2, ANAPC11, ELOVL1, RPS14, PLIN3, TRAF4, ADSL, COTL1, MID1IP1, SARS2, ARFGAP1, DRG2, CLPP, CHMP1A, CCDC102A, ATIC, RPL13A, CYFIP1, THEM6, SCRIB, CH507-9B2.5, TP53I13, NME4, PSMB8, GOLPH3

Transcription factor: NME2 (NME/NM23 nucleoside diphosphate kinase 2)
